Organism: Homo sapiens
Source: Enrichr library PFOCR Pathways 2023
Set type: genes read from a pathway figure of a published paper
Resource: https://pfocr.wikipathways.org/

Genes (11):
CYP11A1, CYP17A1, HSD17B3, HSD3B1, HSD3B2, HSD3B3, HSD3B6, LHCGR, SCARB1, SRD5A1, STAR

Gene list: PMC4640886 F1
Study: PMC4640886
